Organism: Homo sapiens
Source: miEAA, GO Annotations indirect mature

microRNAs (267):
hsa-miR-106a-5p hsa-miR-106b-3p hsa-miR-106b-5p hsa-miR-10a-5p hsa-miR-1180-3p hsa-miR-1183 hsa-miR-1229-3p hsa-miR-124-3p hsa-miR-1249-5p hsa-miR-1275 hsa-miR-1295b-5p hsa-miR-1296-3p hsa-miR-130b-3p hsa-miR-130b-5p hsa-miR-1321 hsa-miR-134-5p hsa-miR-141-3p hsa-miR-142-5p hsa-miR-143-3p hsa-miR-145-5p hsa-miR-146a-5p hsa-miR-148a-3p hsa-miR-148b-3p hsa-miR-149-3p hsa-miR-152-3p
hsa-miR-17-3p hsa-miR-17-5p hsa-miR-181b-2-3p hsa-miR-181b-3p hsa-miR-183-3p hsa-miR-183-5p hsa-miR-186-5p hsa-miR-1910-5p hsa-miR-1912-3p hsa-miR-192-5p hsa-miR-193b-3p hsa-miR-193b-5p hsa-miR-200a-3p hsa-miR-205-5p hsa-miR-20a-5p hsa-miR-20b-5p hsa-miR-2114-5p hsa-miR-215-5p hsa-miR-218-5p hsa-miR-221-5p hsa-miR-222-5p hsa-miR-223-3p hsa-miR-224-5p hsa-miR-2276-5p hsa-miR-2355-5p
hsa-miR-24-3p hsa-miR-25-3p hsa-miR-26a-5p hsa-miR-27a-3p hsa-miR-27b-3p hsa-miR-29a-3p hsa-miR-29b-3p hsa-miR-29c-3p hsa-miR-3065-3p hsa-miR-30a-3p hsa-miR-30a-5p hsa-miR-30d-3p hsa-miR-30e-3p hsa-miR-31-5p hsa-miR-3120-5p hsa-miR-3126-5p hsa-miR-3130-5p hsa-miR-3152-3p hsa-miR-3156-5p hsa-miR-3163 hsa-miR-3170 hsa-miR-330-5p hsa-miR-340-5p hsa-miR-345-5p hsa-miR-34a-5p
hsa-miR-34b-3p hsa-miR-3529-3p hsa-miR-3609 hsa-miR-361-3p hsa-miR-3622b-5p hsa-miR-3664-5p hsa-miR-3667-3p hsa-miR-3679-3p hsa-miR-3691-5p hsa-miR-375-3p hsa-miR-376b-5p hsa-miR-376c-5p hsa-miR-378j hsa-miR-383-3p hsa-miR-3910 hsa-miR-412-3p hsa-miR-4251 hsa-miR-4256 hsa-miR-4270 hsa-miR-4292 hsa-miR-4308 hsa-miR-432-3p hsa-miR-4323 hsa-miR-4420 hsa-miR-4433a-3p
hsa-miR-4433b-3p hsa-miR-4441 hsa-miR-4452 hsa-miR-4455 hsa-miR-4481 hsa-miR-4482-5p hsa-miR-4493 hsa-miR-4496 hsa-miR-4499 hsa-miR-4510 hsa-miR-4513 hsa-miR-4521 hsa-miR-4522 hsa-miR-4525 hsa-miR-455-3p hsa-miR-4659a-3p hsa-miR-4659b-3p hsa-miR-4665-5p hsa-miR-4667-3p hsa-miR-4697-3p hsa-miR-4720-5p hsa-miR-4723-5p hsa-miR-4728-5p hsa-miR-4738-3p hsa-miR-4739
hsa-miR-4745-5p hsa-miR-4750-3p hsa-miR-4752 hsa-miR-4753-3p hsa-miR-4756-5p hsa-miR-4768-3p hsa-miR-4768-5p hsa-miR-4782-5p hsa-miR-4795-3p hsa-miR-4796-3p hsa-miR-4799-3p hsa-miR-484 hsa-miR-486-5p hsa-miR-496 hsa-miR-5010-5p hsa-miR-503-5p hsa-miR-5089-5p hsa-miR-518c-5p hsa-miR-519d-3p hsa-miR-521 hsa-miR-526b-3p hsa-miR-539-5p hsa-miR-548a-5p hsa-miR-548ab hsa-miR-548ad-5p
hsa-miR-548ae-3p hsa-miR-548ae-5p hsa-miR-548ah-3p hsa-miR-548ah-5p hsa-miR-548aj-3p hsa-miR-548ak hsa-miR-548am-3p hsa-miR-548am-5p hsa-miR-548ap-5p hsa-miR-548aq-3p hsa-miR-548aq-5p hsa-miR-548ar-5p hsa-miR-548as-5p hsa-miR-548at-5p hsa-miR-548au-5p hsa-miR-548av-5p hsa-miR-548ay-5p hsa-miR-548az-5p hsa-miR-548b-5p hsa-miR-548bb-5p hsa-miR-548c-3p hsa-miR-548c-5p hsa-miR-548d-5p hsa-miR-548h-5p hsa-miR-548i
hsa-miR-548j-3p hsa-miR-548j-5p hsa-miR-548k hsa-miR-548l hsa-miR-548n hsa-miR-548o-5p hsa-miR-548t-5p hsa-miR-548w hsa-miR-548x-3p hsa-miR-548y hsa-miR-5585-5p hsa-miR-5588-5p hsa-miR-559 hsa-miR-5590-3p hsa-miR-5681a hsa-miR-5698 hsa-miR-5706 hsa-miR-574-5p hsa-miR-595 hsa-miR-605-3p hsa-miR-6077 hsa-miR-6085 hsa-miR-6126 hsa-miR-6127 hsa-miR-6129
hsa-miR-6130 hsa-miR-6133 hsa-miR-619-5p hsa-miR-625-5p hsa-miR-626 hsa-miR-636 hsa-miR-637 hsa-miR-648 hsa-miR-6506-5p hsa-miR-6734-3p hsa-miR-6742-5p hsa-miR-6750-5p hsa-miR-6754-3p hsa-miR-6754-5p hsa-miR-6759-3p hsa-miR-6760-3p hsa-miR-6768-5p hsa-miR-6785-5p hsa-miR-6791-5p hsa-miR-6793-3p hsa-miR-6797-5p hsa-miR-6800-5p hsa-miR-6802-3p hsa-miR-6809-3p hsa-miR-6813-5p
hsa-miR-6817-3p hsa-miR-6822-5p hsa-miR-6825-5p hsa-miR-6833-3p hsa-miR-6834-5p hsa-miR-6839-5p hsa-miR-6846-3p hsa-miR-6855-3p hsa-miR-6855-5p hsa-miR-6856-3p hsa-miR-6859-3p hsa-miR-6867-5p hsa-miR-6869-5p hsa-miR-6870-5p hsa-miR-6873-3p hsa-miR-6875-3p hsa-miR-6875-5p hsa-miR-6876-3p hsa-miR-6883-5p hsa-miR-6887-3p hsa-miR-7106-5p hsa-miR-7110-3p hsa-miR-7111-5p hsa-miR-7114-5p hsa-miR-765
hsa-miR-766-5p hsa-miR-769-5p hsa-miR-7845-5p hsa-miR-8054 hsa-miR-8055 hsa-miR-8056 hsa-miR-8065 hsa-miR-8073 hsa-miR-8081 hsa-miR-873-3p hsa-miR-888-3p hsa-miR-9-3p hsa-miR-921 hsa-miR-92a-3p hsa-miR-93-5p hsa-miR-9500 hsa-miR-98-5p

microRNA set: CD40 signaling pathway (GO:0023035)
